Organism: Homo sapiens
Source: Enrichr library Rummagene signatures
Set type: gene sets mined from supplementary tables of open-access papers
Resource: https://rummagene.com/

Labelled up (39):
ITGAM, ATP12A, PTGDR, YPEL1, IL7R, KLRB1, SYNE2, CCR1, PLCG1, TTC22, TMEM71, SPNS3, SEC31B, TXNIP, RCBTB2, HLA-DQA2, CNR2, MYBL1, SMPD3, HLA-DOA, SAMD3, PLAC8, PDLIM1, ACY3, GIMAP7,
THEMIS, GPR68, CYSLTR2, SCARB2, ANKEF1, ARMC2, SLC4A10, TC2N, ARRDC3, SAMHD1, PHGDH, HLA-DQA1, GALNT3, STOM

Gene list: PMC4623162-NIHMS62964-supplement-Supplementary Table 7.xlsx-CD2 Response UP-CD2 Response UP
Study: PMC4623162
